Organism: Canis lupus familiaris
Source: Gene Ontology annotations
Aspect: molecular function
Evidence codes: IBA biological aspect of ancestor; IEA electronic annotation

Genes annotated directly (2):
- NGFR: enables, IBA; IEA
- NRADD (neurotrophin receptor associated death domain): enables, IBA; IEA

Genes annotated directly: enables, IEA (4):
FURIN, NTRK1, PCSK6, SORT1

GO term: nerve growth factor binding
Binding to nerve growth factor (NGF).
Identifier: GO:0048406
Synonyms: beta-nerve growth factor binding; NGF binding
Parent terms: is a neurotrophin binding
